Organism: Homo sapiens
Source: miEAA, miRBase Seed family mature

microRNAs (1):
hsa-miR-548au-3p

microRNA set: GGCAGUU
